# H3K36me3_Neurosphere Cultured Cells Cortex Derived

Organism: Homo sapiens
Source: Harmonizome dataset Roadmap Epigenomics Histone Modification Site Profiles
Set type: histone modification site profile
Association: gene-histone modification site profile associations by modification of histone near gene in cell or tissue
Measurement: histone DNA-binding by ChIP-seq

Genes (74):
- ACACB (acetyl-CoA carboxylase beta)
- AGER (advanced glycosylation end-product specific receptor)
- ANKRD36BP1 (ankyrin repeat domain 36B pseudogene 1)
- CATSPERQ (catsper channel auxiliary subunit theta)
- CHMP4A (charged multivesicular body protein 4A)
- DGKB (diacylglycerol kinase beta)
- EIF4A1 (eukaryotic translation initiation factor 4A1)
- FAM174C (family with sequence similarity 174 member C)
- FKBP2 (FKBP prolyl isomerase 2)
- FOXO3B (forkhead box O3B)
- GHRLOS (ghrelin opposite strand/antisense RNA)
- GNB3 (G protein subunit beta 3)
- HYAL1 (hyaluronidase 1)
- KCNJ14 (potassium inwardly rectifying channel subfamily J member 14)
- KCNRG (potassium channel regulator)
- KDM6B (lysine demethylase 6B)
- LOC100130705
- LOC100505716
- LOC728024
- MIR127 (microRNA 127)
- MIR134 (microRNA 134)
- MIR186 (microRNA 186)
- MIR221 (microRNA 221)
- MIR2467 (microRNA 2467)
- MIR3662 (microRNA 3662)
- MIR374A (microRNA 374a)
- MIR411 (microRNA 411)
- MIR4288 (microRNA 4288)
- MIR4467 (microRNA 4467)
- MIR4648 (microRNA 4648)
- MIR4653 (microRNA 4653)
- MIR4672 (microRNA 4672)
- MIR4730 (microRNA 4730)
- MIR4762 (microRNA 4762)
- MIR485 (microRNA 485)
- MIR545 (microRNA 545)
- MIR553 (microRNA 553)
- MIR668 (microRNA 668)
- MIR671 (microRNA 671)
- MIRLET7A2 (microRNA let-7a-2)
- MRI1 (methylthioribose-1-phosphate isomerase 1)
- MSANTD3-TMEFF1 (MSANTD3-TMEFF1 readthrough)
- NT5C (5', 3'-nucleotidase, cytosolic)
- PCDHB9 (protocadherin beta 9)
- PCDHGA4 (protocadherin gamma subfamily A, 4)
- PEG3-AS1 (PEG3 antisense RNA 1)
- PFDN5 (prefoldin subunit 5)
- PHLPP2 (PH domain and leucine rich repeat protein phosphatase 2)
- POLR2C (RNA polymerase II subunit C)
- SCARNA11 (small Cajal body-specific RNA 11)
- SCARNA5 (small Cajal body-specific RNA 5)
- SCARNA7 (small Cajal body-specific RNA 7)
- SF3B4 (splicing factor 3b subunit 4)
- SNORA11B (small nucleolar RNA, H/ACA box 11B)
- SNORD119 (small nucleolar RNA, C/D box 119)
- SNORD17 (small nucleolar RNA, C/D box 17)
- SNORD22 (small nucleolar RNA, C/D box 22)
- SNORD35A (small nucleolar RNA, C/D box 35A)
- SNORD42A (small nucleolar RNA, C/D box 42A)
- SNORD4B (small nucleolar RNA, C/D box 4B)
- SNORD58C (small nucleolar RNA, C/D box 58C)
- SNORD66 (small nucleolar RNA, C/D box 66)
- SNORD7 (small nucleolar RNA, C/D box 7)
- SNORD83A (small nucleolar RNA, C/D box 83A)
- SNORD88B (small nucleolar RNA, C/D box 88B)
- SNORD97 (small nucleolar RNA, C/D box 97)
- SPDYE5 (speedy/RINGO cell cycle regulator family member E5)
- TIPE2 (TNF alpha induced protein 8 like 2)
- TMEM214 (transmembrane protein 214)
- TNFAIP8L2-SCNM1 (TNFAIP8L2-SCNM1 readthrough)
- UBL5 (ubiquitin like 5)
- UTP14C (UTP14C small subunit processome component)
- VN1R1 (vomeronasal 1 receptor 1)
- ZMAT2 (zinc finger matrin-type 2)
